# pulmonary embolism; pulmonary embolisms; venous thrombosis

Organism: Homo sapiens
Source: Harmonizome dataset GAD Gene-Disease Associations
Set type: disease
Association: gene-disease associations curated from genetic association studies
Measurement: genetic association by data aggregation from genome-wide association and other genetic association studies

disease cluster belonging to disease group cardiovascular (Genetic Association Database)

Genes (7):
- ACE (angiotensin I converting enzyme)
- ADRB2 (adrenoceptor beta 2)
- ADRB3 (adrenoceptor beta 3)
- F2 (coagulation factor II, thrombin)
- F5 (coagulation factor V)
- IL6 (interleukin 6)
- MTHFR (methylenetetrahydrofolate reductase)
